CIMAP1A (Homo sapiens): relations recorded in curated interaction databases

CIMAP1A interacts with ANKRD50 (BioGRID) [PMID 33961781]; C12orf57 (BioGRID) [PMID 33961781]; DYNLL1 (IntAct/BioGRID) [PMID 32296183]; HOGA1 (IntAct/BioGRID) [PMID 32296183]; HSPA8 (BioGRID) [PMID 33961781]; MED18 (BioGRID) [PMID 33961781]; MED20 (BioGRID) [PMID 33961781]; MMADHC (BioGRID) [PMID 33961781]; PKLR (BioGRID) [PMID 33961781]; PSMG3 (BioGRID) [PMID 33961781]; PSMG4 (BioGRID) [PMID 33961781].